# TPRG1L

Organism: Homo sapiens
Source: miEAA, NPInter mature

microRNAs (56):
- hsa-miR-548k
- hsa-miR-2277-3p
- hsa-miR-4272
- hsa-miR-590-3p
- hsa-miR-30c-1-3p
- hsa-miR-150-3p
- hsa-miR-3136-5p
- hsa-miR-30d-3p
- hsa-miR-20a-3p
- hsa-miR-96-3p
- hsa-miR-3140-3p
- hsa-miR-3123
- hsa-miR-1227-3p
- hsa-miR-211-5p
- hsa-miR-20b-3p
- hsa-miR-1255b-5p
- hsa-miR-519a-3p
- hsa-miR-3160-3p
- hsa-miR-647
- hsa-miR-3119
- hsa-miR-519d-3p
- hsa-miR-30a-3p
- hsa-miR-21-3p
- hsa-miR-924
- hsa-miR-143-3p
- hsa-miR-93-3p
- hsa-miR-513b-5p
- hsa-miR-1302
- hsa-miR-30e-3p
- hsa-miR-519c-3p
- hsa-miR-17-3p
- hsa-miR-302d-3p
- hsa-miR-1246
- hsa-miR-526b-3p
- hsa-miR-3137
- hsa-miR-4269
- hsa-miR-711
- hsa-miR-204-5p
- hsa-miR-1287-5p
- hsa-miR-519b-3p
- hsa-miR-3176
- hsa-miR-30b-3p
- hsa-miR-570-3p
- hsa-miR-1255a
- hsa-miR-183-3p
- hsa-miR-129-2-3p
- hsa-miR-1253
- hsa-miR-3065-3p
- hsa-miR-106a-3p
- hsa-miR-1912-3p
- hsa-miR-634
- hsa-miR-199a-3p
- hsa-miR-1825
- hsa-miR-106b-3p
- hsa-miR-1205
- hsa-miR-302b-3p
